Disease: Dravet syndrome
Species: Caenorhabditis elegans
Database: Alliance of Genome Resources disease annotations
Description: A developmental and epileptic encephalopathy characterized by onset of seizures that are usually refractory to treatment in the first year of life after normal early development and impaired psychomoter development starting around the second year of life that has material basis in heterozygous mutation in the SCN1A gene on chromosome 2q24.
Identifier: DOID:0080422
Synonyms: DEE6; DEE6A; developmental and epileptic encephalopathy 6; developmental and epileptic encephalopathy 6A; Dravet syndromes; early infantile epileptic encephalopathy 6
Parent terms: is a infancy electroclinical syndrome; is a early infantile epileptic encephalopathy; is a autosomal dominant disease; is a developmental and epileptic encephalopathy; is a Myoclonic Epilepsies
Evidence codes: IEA electronic annotation

Associated genes (1):
- unc-2 (Voltage-dependent calcium channel type A subunit alpha-1): implicated via orthology, IEA based on cacna1aa (Dre)
